GO term: oxidoreductase activity, acting on paired donors, with oxidation of a pair of donors resulting in the reduction of molecular oxygen to two molecules of water
Species: Sus scrofa
Database: Gene Ontology annotations
Description: Catalysis of an oxidation-reduction (redox) reaction in which hydrogen or electrons are transferred from each of two donors, and molecular oxygen is reduced to two molecules of water.
Identifier: GO:0016717
Parent terms: is a oxidoreductase activity, acting on paired donors, with incorporation or reduction of molecular oxygen
Child terms with annotated genes: acyl-CoA desaturase activity (4); sphingolipid delta-4 desaturase activity (2); plasmanylethanolamine desaturase activity (1); sterol desaturase activity (1)
Aspect: molecular function
Evidence codes: IBA biological aspect of ancestor; IEA electronic annotation

Genes annotated directly (2):
- SCD (stearoyl-CoA desaturase): enables, IEA
- SCD5 (stearoyl-CoA desaturase 5): enables, IEA

Genes annotated directly: enables, IBA (4):
- FADS6 (fatty acid desaturase 6)
- FADS1 (fatty acid desaturase 1)
- FADS3 (fatty acid desaturase 3)
- FADS2 (fatty acid desaturase 2)

Further genes annotated to more specific terms (4):
PEDS1, DEGS1, SC5D, DEGS2
